Organism: Homo sapiens
Source: DSigDB
Evidence: PubChem bioassay activity

Targets (1):
- DNMT1 (DNA methyltransferase 1)

Compound: uridine
